Gene list: ZNF300 human tf ARCHS4 coexpression
Species: Homo sapiens
Database: Enrichr library ARCHS4 TFs Coexp
Set type: genes whose expression correlates most with the named gene across public RNA-seq samples
Resource: http://amp.pharm.mssm.edu/archs4

Genes (299):
KMT2E, RTN1, ATP6V1A, SLC6A15, NCAN, HECTD2, HMGN1, USP11, EPHB1, DCTN4, MARCHF6, GNG3, STMN2, UCHL1, ZNF84, RP11-849F2.7, DLX1, MACROH2A2, HNRNPR, BEX1, MRFAP1L1, TRAM1L1, MORF4L1, SRSF6, GRIK2,
HMGCR, UBXN7, FBXO21, POU3F2, CDH2, DISP3, ZC2HC1A, ZNF714, MATCAP2, HNRNPDL, YWHAQ, BEX4, SLC44A5, SLC16A14, ZNF823, UBE2E3, GAD1, RUNX1T1, PCDHGB7, POU3F3, TUBB3, GRIP1, DRAXIN, SRSF12, SETBP1,
SKA2, GDAP1, TUBB2B, RP11-533K9.3, RTN3, KLHL23, MARCHF5, KIFAP3, LRRC7, MINDY3, TXNDC16, RAB39B, IFT81, BAZ2B, STMN1, KIF21A, TET1, RALYL, CRMP1, TCEAL7, DYNC1I2, FEZ1, TUBB2A, ATAT1, CD200,
SSBP2, CHD7, FNBP1L, ACTL6B, ELAVL2, SOX4, TCF12, PHACTR3, CCNJ, ANGPTL5, ARK2C, C18orf32, SATB2, CPT1C, NRXN3, RRAGB, AC007906.1, ABI2, HSF2, TPGS2, CCSER1, DPYSL2, TUBA1A, SUMO2, MAPK10,
PPFIA2, FAM13C, PAFAH1B3, CLHC1, KBTBD6, FZD3, PSPHP1, GRIA1, ZNF627, TAGLN3, BLCAP, EFCAB7, DLX2, RP11-15K19.2, SLITRK1, ZNF804B, MAP1B, CALM2, EIF1B, VEZT, PGAP1, ITFG1, PDZRN4, CHL1, DPYSL5,
ZNF532, TUBB, MTND4P9, SMARCE1, STAU2, TRMT11, TMSB15B, B3GALT2, KLC1, ZNF140, CEP170, KLHL7, TAS2R64P, MAGED1, ZFP82, XPR1, MAP2, ARMH4, SP9, ZFP37, ZNF738, PBX3, PAK5, CHTOP, USP47,
NREP, LRRC49, ROBO1, RIMKLB, DDX5, VBP1, BRD3, PTPRO, MSANTD3-TMEFF1, ZNF700, INA, KLF7, PAIP1, MAGI2, AKAP7, NOL4, MRPL42, PFN2, PAIP2, GNG2, TMSB15A, ACTR10, SANBR, PAPSS1, KLHL9,
PPIP5K2, RGS7BP, SLC17A6, NCBP2, RUFY2, WNK3, KIAA1549, HNRNPA1, NUDT10, GSTA4, CDH8, ATF2, SRP9, TCAF1P1, MAPK8, NLGN3, TMEM169, ZNF260, PTBP2, LHFPL3, CUX2, JAKMIP2, TMEM35A, NIPSNAP1, RP1-161N10.1,
AKAP9, FAM110B, TTC3, NCAM1, MAGED4, CSRNP3, KIDINS220, NOVA1, SMARCAD1, FSD1L, RO60, GRM7, MIX23P3, BDP1, MYEF2, WDR47, CXADR, JPT1, REEP1, RBM4B, TRMT9B, TRIM2, TUBB2BP1, MAGED4B, ANKRD46,
ATRX, TCF4, RBBP9, RBFOX2, NHSL1, RP3-403A15.5, NUDT11, WASF1, ZNF117, PKIA, USP33, FUBP1, TIA1, RP11-17M15.2, ZC4H2, RAB1A, DUSP12, APC, DCLK2, BTF3L4, ELAVL4, PJA1, HSDL1, PIK3R3, ADD2,
NEMF, GET1, CEP97, SPIN1, ZNF606, PTPRD, SOX11, RPL39P26, ST8SIA2, SCN3A, ATAD1, RCN2, CCDC88A, ZSCAN23, ZNF197, TRO, PCDHB2, UBE2V2, CBX5, RUFY3, NFYB, TRIM36, STOX2, GDAP1L1, ZNF271P,
KDM5B, HDAC2, DLX5, PGM2L1, ZNF529, WDR48, RP4-809F18.1, ARL15, MTCO2P19, H3-3A, CTNNA2, AASDHPPT, ZNF195, WSB1, THAP12P9, FOXG1, TTC14, FXYD6, NUP93, EPHA5, CADM1, DTD1, NAP1L3, RFX3
